phosphatidylinositol 3-kinase regulatory subunit binding
Bos taurus, Gene Ontology annotations

Binding to a regulatory subunit of phosphatidylinositol 3-kinase. The regulatory subunit associates with the catalytic subunit to regulate both its activity and subcellular location.

Identifier: GO:0036312
Synonyms: PI3K regulatory subunit binding
Parent terms: is a phosphatidylinositol 3-kinase binding
Aspect: molecular function
Evidence codes: IBA biological aspect of ancestor; IEA electronic annotation

Genes annotated directly (4):
- SACK1A (scaffolding CK1 anchoring protein A): enables, IEA
- FBXL2 (F-box and leucine rich repeat protein 2): enables, IEA
- PTPN13 (protein tyrosine phosphatase non-receptor type 13): enables, IBA
- PIK3R2 (phosphoinositide-3-kinase regulatory subunit 2): enables, IEA
